Organism: Drosophila melanogaster
Source: Alliance of Genome Resources disease annotations
Evidence codes: IEA electronic annotation

Associated genes (1):
- mt:ATPase6 (mitochondrial ATPase subunit 6): implicated via orthology, IEA based on ATP6 (Sce)

Disease: Leber hereditary optic neuropathy and dystonia
A Leber plus disease characterized by Leber hereditary optic neuropathy and dystonia that has material basis in mutation in the mitochondrial genes MTND6, MTND4, MTND1 or MTND3 that make up the mitochondrial complex I.
Identifier: DOID:0111755
Synonyms: familial dystonia with visual failure and striatal lucencies; LDYT; Leber Hereditary Optic Neuropathy With Dystonia; Leber optic atrophy with dystonia; Marsden Syndrome
Parent terms: is a Leber plus disease; is a dystonia
